Gene set: Wolfram syndrome
Species: Homo sapiens
Database: Enrichr library Rare Diseases AutoRIF ARCHS4 Predictions
Set type: genes associated with a disease
Resource: https://amp.pharm.mssm.edu/geneshot/

Genes (200):
ATP1A1, SQSTM1, MAPK13, SLC4A2, ALDH4A1, TMT1A, ACADVL, ENTPD6, RUSF1, PPP1R12C, DNM2, SMG5, FBXW5, ATG2A, CPTP, MAN2C1, MYO18A, GJB1, RAB35, MAPKAPK2, DPP7, ZSWIM8, MAP3K11, ARHGEF11, ANXA11,
LDHD, CLCN7, ITPK1, ESRRA, RAP1GAP, TOLLIP, CERS2, WDR81, PPP6R1, GRAMD4, SBF1, CAMTA2, TXNDC11, KIAA2013, PPARD, TMEM63B, GNB2, CENPB, RNH1, PLEKHM2, PAH, CAPNS1, ZNF865, PC, ZDHHC5,
PDXK, TBC1D9B, USF2, MAT1A, NOP9, SRPRA, TGOLN2, TLE5, PCK2, TFE3, KIF1C, MLXIPL, POR, APH1A, SLC39A7, ACAA1, GRN, TPCN1, ASL, RBM47, RXRA, NR1H4, REXO1, EPS8L2, SURF4,
OAF, TOM1, HPN, SYVN1, INF2, OGDHL, F2, CD81, NR1I2, C4A, TMEM127, ARHGEF10L, PNPLA6, DVL1, DLST, GAA, PTPN23, FURIN, RETREG2, UPF1, HNF4A, TMEM129, LAMP1, MST1, BCL3,
TAOK2, ZMIZ2, LRP10, SDF4, ANAPC2, EPHX1, RRBP1, MINK1, CFB, PITPNM1, SELENOP, PLXNB2, STAT6, IL13RA1, EPN1, SLC12A7, PCNX3, SBNO2, TMEM176A, ERF, CLPTM1, TICAM1, NAGLU, GPT, SEC16B,
MVP, TPRG1L, SEPHS2, NCOR2, WDTC1, A1CF, ATG9A, AP1B1, MGRN1, ILRUN, XAB2, OGFR, AGFG2, P4HB, ATXN7L3, MEF2D, SLC66A2, FASTK, CLTB, MOGS, SERPINA1, F11, TMEM54, CLUH, FBRS,
WBP2, GRINA, CTSA, CHMP4B, NAPA, MARK2, SPRYD3, TMEM37, PCYT2, SLC38A10, MROH1, AGPAT3, RPS6KA4, AKT1S1, PRKACA, GAK, TMBIM1, SLC27A4, SEC61A1, RAB5C, KLF16, PROC, MED25, TMEM259, NUCB1,
NFE2L1, INPPL1, PACSIN2, MGAT4B, SCAF1, GNA11, CTDSP1, LRP5, KHNYN, ASGR2, MYO1D, UNC93B1, C3, C2, ATP6V0C, MAOB, GLYCTK, INTS1, H6PD, PGAP6, CLASRP, OGDH, PPP6R2, TMEM176B, MGAT1
